Relations of Saccharomyces cerevisiae MRPL15 in curated interaction databases, through Pathway Commons

MRPL15 interacts with ACO1 (IntAct) [PMID 22034500]; ADH2 (IntAct) [PMID 22034500]; ADH3 (IntAct) [PMID 22034500]; BAT1 (IntAct) [PMID 22034500]; BAT2 (IntAct) [PMID 22034500]; ENO1 (IntAct) [PMID 22034500]; FAS1 (IntAct) [PMID 16429126]; HEM1 (IntAct) [PMID 22034500]; IDH1 (IntAct) [PMID 22034500]; IDH2 (IntAct) [PMID 22034500]; LEU1 (IntAct) [PMID 22034500]; MDH1 (IntAct) [PMID 22034500]; MRM1 (IntAct) [PMID 16429126, 22034500]; MRP1 (IntAct) [PMID 22034500]; MRPL1 (IntAct) [PMID 16429126, 16554755]; MRPL10 (IntAct) [PMID 16429126, 16554755, 24675956]; MRPL13 (IntAct) [PMID 16429126, 24675956]; MRPL16 (IntAct) [PMID 16429126, 24675956]; MRPL17 (IntAct) [PMID 16429126, 22034500, 24675956]; MRPL20 (IntAct) [PMID 16429126, 24675956]; MRPL22 (IntAct) [PMID 16429126, 24675956]; MRPL23 (IntAct) [PMID 16429126, 22034500, 24675956]; MRPL24 (IntAct) [PMID 16429126, 24675956]; MRPL27 (IntAct) [PMID 16429126, 24675956]; MRPL28 (IntAct) [PMID 16429126, 22034500, 24675956].
MRPL15 interacts with MRPL3 (IntAct/BioGRID) [PMID 16429126, 16554755, 22034500, 24675956]; MRPL32 (IntAct) [PMID 24675956]; MRPL33 (IntAct) [PMID 24675956]; MRPL35 (IntAct/BioGRID) [PMID 16429126, 16554755, 22034500, 24675956]; MRPL36 (IntAct) [PMID 16429126, 24675956]; MRPL38 (IntAct) [PMID 24675956]; MRPL39 (IntAct) [PMID 16429126, 24675956]; MRPL4 (IntAct) [PMID 16429126, 16554755, 24675956]; MRPL40 (IntAct/BioGRID) [PMID 16554755, 24675956]; MRPL44 (IntAct) [PMID 16429126]; MRPL49 (IntAct) [PMID 22034500, 24675956]; MRPL50 (IntAct) [PMID 24675956]; MRPL51 (IntAct) [PMID 16429126, 22034500, 24675956]; MRPL9 (IntAct/BioGRID) [PMID 16429126, 16554755, 24675956]; MRPS35 (IntAct) [PMID 22034500]; MRPS9 (IntAct) [PMID 22034500]; NAB2 (BioGRID) [PMID 19840948]; ORC1 (BioGRID) [PMID 20595233]; PGK1 (IntAct) [PMID 22034500]; PWP1 (IntAct) [PMID 16429126]; RPL13A (IntAct) [PMID 22034500]; RPL32 (IntAct) [PMID 22034500]; RPS5 (IntAct) [PMID 22034500]; RRP12 (IntAct) [PMID 16429126]; SDH1 (IntAct) [PMID 22034500].
MRPL15 interacts with SHQ1 (IntAct) [PMID 16429126]; SSA2 (IntAct) [PMID 16429126, 22034500]; TIF1 (IntAct) [PMID 22034500]; TPI1 (IntAct) [PMID 22034500]; TPS2 (IntAct) [PMID 16429126]; TYW1 (IntAct) [PMID 16429126]; UTP20 (IntAct) [PMID 16429126]; XRN1 (IntAct) [PMID 16429126].
MRPL15 is in a complex with MRPL1 (IntAct) [PMID 14681455, 25609543, 28154081]; MRPL10 (IntAct) [PMID 14681455, 25609543, 28154081]; MRPL11 (IntAct) [PMID 14681455, 25609543, 28154081]; MRPL13 (IntAct) [PMID 14681455, 25609543, 28154081]; MRPL16 (IntAct) [PMID 14681455, 25609543, 28154081]; MRPL17 (IntAct) [PMID 14681455, 25609543, 28154081]; MRPL19 (IntAct) [PMID 14681455, 25609543, 28154081]; MRPL20 (IntAct) [PMID 14681455, 25609543, 28154081]; MRPL22 (IntAct) [PMID 14681455, 25609543, 28154081]; MRPL23 (IntAct) [PMID 14681455, 25609543, 28154081]; MRPL24 (IntAct) [PMID 14681455, 25609543, 28154081]; MRPL27 (IntAct) [PMID 14681455, 25609543, 28154081]; MRPL28 (IntAct) [PMID 14681455, 25609543, 28154081]; MRPL3 (IntAct) [PMID 14681455, 25609543, 28154081]; MRPL32 (IntAct) [PMID 14681455, 25609543, 28154081]; MRPL33 (IntAct) [PMID 14681455, 25609543, 28154081]; MRPL35 (IntAct) [PMID 14681455, 25609543, 28154081]; MRPL36 (IntAct) [PMID 14681455, 25609543, 28154081]; MRPL37 (IntAct) [PMID 14681455, 25609543, 28154081]; MRPL38 (IntAct) [PMID 14681455, 25609543, 28154081]; MRPL39 (IntAct) [PMID 14681455, 25609543, 28154081]; MRPL4 (IntAct) [PMID 14681455, 25609543, 28154081]; MRPL40 (IntAct) [PMID 14681455, 25609543, 28154081]; MRPL44 (IntAct) [PMID 14681455, 25609543, 28154081]; MRPL49 (IntAct) [PMID 14681455, 25609543, 28154081].
MRPL15 is in a complex with MRPL50 (IntAct) [PMID 14681455, 25609543, 28154081]; MRPL51 (IntAct) [PMID 14681455, 25609543, 28154081]; MRPL9 (IntAct) [PMID 14681455, 25609543, 28154081].